GO term: tyrosine-tRNA ligase activity
Species: Macaca mulatta
Database: Gene Ontology annotations
Description: Catalysis of the reaction: L-tyrosine + ATP + tRNA(Tyr) = L-tyrosyl-tRNA(Tyr) + AMP + diphosphate + 2 H+.
Identifier: GO:0004831
Synonyms: tyrosyl-tRNA synthetase activity
Parent terms: is a aminoacyl-tRNA ligase activity
Aspect: molecular function
Evidence codes: IBA biological aspect of ancestor; IEA electronic annotation

Genes annotated directly (2):
- YARS1 (tyrosyl-tRNA synthetase 1): enables, IEA; IBA
- YARS2 (tyrosyl-tRNA synthetase 2): enables, IEA; IBA
